negative regulation of monocyte activation
Gallus gallus, Gene Ontology annotations

Any process that stops, prevents or reduces the frequency, rate or extent of monocyte activation.

Identifier: GO:0150102
Synonyms: repression of monocyte activation
Parent terms: is a negative regulation of leukocyte activation
Regulates: negatively regulates monocyte activation
Aspect: biological process
Evidence codes: IEA electronic annotation

Genes annotated directly (1):
- FN1 (fibronectin 1): involved in, IEA
